Organism: Rattus norvegicus
Source: Gene Ontology annotations
Aspect: biological process
Further genes annotated only to more specific terms: 714
Evidence codes: IBA biological aspect of ancestor; IEA electronic annotation; IMP mutant phenotype; ISO sequence orthology; ISS sequence or structural similarity; TAS traceable author statement

Genes annotated directly (16):
- Cd34 (CD34 molecule): involved in, ISS; ISO
- Cdk6 (cyclin-dependent kinase 6): involved in, IEA; ISO
- Flcn (folliculin): acts upstream of or within, ISO | involved in, ISS
- Foxn1 (forkhead box N1): involved in, IEA; ISO
- Hhex (hematopoietically expressed homeobox): acts upstream of or within, ISO | involved in, TAS PMID:10085234
- Il3 (interleukin 3): involved in, IMP PMID:9573350
- Il7r (interleukin 7 receptor): involved in, IBA
- Kat8 (lysine acetyltransferase 8): involved in, IEA
- Pgm3 (phosphoglucomutase 3): acts upstream of or within, ISO | involved in, IBA
- Prdm16 (PR/SET domain 16): involved in, IEA
- Ptprj (protein tyrosine phosphatase, receptor type, J): involved in, IEA
- Runx1 (RUNX family transcription factor 1): involved in, IBA; ISO
- Runx3 (RUNX family transcription factor 3): involved in, IBA
- Tgfb2 (transforming growth factor, beta 2): involved in, ISS; ISO
- Zbtb16 (zinc finger and BTB domain containing 16): involved in, ISS; IEA; ISO
- Zfp36l2 (zinc finger protein 36, C3H type-like 2): acts upstream of or within, ISO | involved in, ISO

Genes annotated directly: acts upstream of or within, ISO (54):
- Add2 (adducin 2)
- Angpt1 (angiopoietin 1)
- Asxl1 (ASXL transcriptional regulator 1)
- Bcl2 (BCL2, apoptosis regulator)
- Blvrb (biliverdin reductase B)
- Brca2 (BRCA2, DNA repair associated)
- Ccr2 (C-C motif chemokine receptor 2)
- Cnn2 (calponin 2)
- Crip2 (cysteine-rich protein 2)
- Ctnnb1 (catenin beta 1)
- Cul4a (cullin 4A)
- Ddias (DNA damage-induced apoptosis suppressor)
- Ebp (EBP, cholestenol delta-isomerase)
- Epas1 (endothelial PAS domain protein 1)
- Etv2 (ETS variant transcription factor 2)
- Gpatch8 (G patch domain containing 8)
- Hbb-b1 (hemoglobin, beta adult major chain)
- Hoxb4 (homeo box B4)
- Ikzf1 (IKAROS family zinc finger 1)
- Kdr (kinase insert domain receptor)
- Lipa (lipase A, lysosomal acid type)
- Meis1 (Meis homeobox 1)
- Men1 (menin 1)
- Mixl1 (Mix paired-like homeobox 1)
- Myo1e (myosin IE)
- Nkap (NFKB activating protein)
- Nkx2-5 (NK2 homeobox 5)
- Pink1 (PTEN induced kinase 1)
- Pknox1 (PBX/knotted 1 homeobox 1)
- Rbpj (recombination signal binding protein for immunoglobulin kappa J region)
- Rogdi (rogdi atypical leucine zipper)
- Rpa1 (replication protein A1)
- Rtkn2 (rhotekin 2)
- Sfrp1 (secreted frizzled-related protein 1)
- Sgpl1 (sphingosine-1-phosphate lyase 1)
- Sh2b3 (SH2B adaptor protein 3)
- Shb (SH2 domain containing adaptor protein B)
- Sod2 (superoxide dismutase 2)
- Sox6 (SRY-box transcription factor 6)
- Spta1 (spectrin, alpha, erythrocytic 1)
- Sptb (spectrin, beta, erythrocytic)
- Tacc3 (transforming, acidic coiled-coil containing protein 3)
- Tal1 (TAL bHLH transcription factor 1, erythroid differentiation factor)
- Tet2 (tet methylcytosine dioxygenase 2)
- Tiparp (TCDD-inducible poly(ADP-ribose) polymerase)
- Ttc7a (tetratricopeptide repeat domain 7A)
- Twsg1 (twisted gastrulation BMP signaling modulator 1)
- Txnrd2 (thioredoxin reductase 2)
- Vpreb1a (V-set pre-B cell surrogate light chain 1A)
- Wbp1l (WW domain binding protein 1-like)
- Wnt3a (Wnt family member 3A)
- Zbtb32 (zinc finger and BTB domain containing 32)
- Zfat (zinc finger and AT hook domain containing)
- Zfp950l8 (zinc finger protein 950 like 8)

Genes annotated directly: involved in, ISO (10):
- Bmi1 (BMI1 proto-oncogene, polycomb ring finger)
- Cdk13 (cyclin-dependent kinase 13)
- Csf1r (colony stimulating factor 1 receptor)
- Kirrel3 (kirre like nephrin family adhesion molecule 3)
- L3mbtl1 (L3MBTL histone methyl-lysine binding protein 1)
- Lyn (LYN proto-oncogene, Src family tyrosine kinase)
- Mknk2 (MAPK interacting serine/threonine kinase 2)
- Ogt (O-linked N-acetylglucosamine (GlcNAc) transferase)
- Pbxip1 (PBX homeobox interacting protein 1)
- Picalm (phosphatidylinositol binding clathrin assembly protein)

Genes annotated directly: acts upstream of or within, ISO | involved in, IEA (4):
Ciapin1, Flt3, Kit, Tek

Shown not to apply (3):
- Pdgfrb (platelet derived growth factor receptor beta): involved in, ISS; ISO
- Klf11 (KLF transcription factor 11): acts upstream of or within, ISO
- Pdgfb (platelet derived growth factor subunit B): involved in, ISS; ISO

GO term: hemopoiesis
The process whose specific outcome is the progression of the myeloid and lymphoid derived organ/tissue systems of the blood and other parts of the body over time, from formation to the mature structure. The site of hemopoiesis is variable during development, but occurs primarily in bone marrow or kidney in many adult vertebrates.
Identifier: GO:0030097
Synonyms: blood cell biosynthesis; blood cell formation; haemopoiesis; hematopoiesis
Parent terms: is a cell development
Child terms with annotated genes: hematopoietic progenitor cell differentiation (135); leukocyte differentiation (479); myeloid cell differentiation (344); embryonic hemopoiesis (30); post-embryonic hemopoiesis (6); fibroblast growth factor receptor signaling pathway involved in hemopoiesis (1); definitive hemopoiesis (22); myeloid cell development (86); hematopoietic stem cell proliferation (22)
